# diabetes mellitus, type 1

Organism: Homo sapiens
Source: Enrichr library OMIM Expanded
Set type: genes associated with a disease
Resource: http://www.omim.org/downloads

Genes (102):
ADCY1 ADCY2 ADCY5 ADORA2A ADRB2 AHR AIP AKAP13 APC ARHGEF4 ARNT AXIN2 BUB1 CAV1 CAV3 CCND1 CDK1 CDX2 CEBPA CGA CREB1 CREBBP CRHR1 CSNK2A1 CSNK2A2
CTBP1 CTLA4 CTNNB1 CXCR2 DRD1 DRD2 EGFR EP300 FOS FOXP3 FUS GIPC1 GNAI2 GNAQ GNAS GTF2B HDAC2 HMGA2 HNF1A HNF1B HNF4A HSP90AA1 IDDM11 IDDM13 IDDM15
IDDM17 IDDM18 IDDM20 IDDM23 IDDM3 IDDM4 IDDM6 IDDM7 IDDM8 IDDMX IFIH1 IGF1R IL2RA INS IQGAP1 ITPR3 JAK1 JAK2 KPNA2 LHB LHCGR MEN1 NCOR2 NFKB1 NHERF1
NR2F1 OAS1 OPRD1 PBCA PIK3R1 PLAG1 POU2F1 PPARA PPP2CA PRKACA PTGIR PTK2 PTPN13 PTPN22 PTPRK PTPRU RELA RGS18 SMAD1 STAT3 SUMO4 TAGAP TFAP2A THRA TSHB
TSHR VIPR1
